# Fibroblast, Pancreas

Organism: Mus musculus
Source: CellMarker 2.0
Tissue: Pancreas
Condition: normal

Marker genes (4):
- Dcn (decorin): experiment (PMID 34973294)
- Pdpn (podoplanin): experiment (PMID 34973294)
- Col1a1 (collagen, type I, alpha 1): experiment (PMID 34973294)
- Sparc (secreted acidic cysteine rich glycoprotein): experiment (PMID 34973294)

Cell Ontology: CL:0000057
Papers: Loss of Rnf43 Accelerates Kras-Mediated Neoplasia and Remodels the Tumor Immune Microenvironment in Pancreatic Adenocarcinoma. Gastroenterology 2022 (PMID 34973294)
